Organism: Homo sapiens
Source: Harmonizome dataset Roadmap Epigenomics Histone Modification Site Profiles (part 1 of 2)
Set type: histone modification site profile
Association: gene-histone modification site profile associations by modification of histone near gene in cell or tissue
Measurement: histone DNA-binding by ChIP-seq

Genes (5465):
AACS, AAGAB, AAMP, AAR2, AARD, AARS2, AASDH, AASDHPPT, AASS, ABAT, ABCA5, ABCB10, ABCB7, ABCB8, ABCC4, ABCC5, ABCD3, ABCG2, ABCG4, ABHD1, ABHD11, ABHD17B, ABHD17C, ABHD6, ABITRAM,
ABL1, ABL2, ABLIM2, ABLIM3, ABRAXAS1, ABT1, ABTB1, ABTB2, ACAA2, ACACA, ACAD11, ACAD8, ACAD9, ACADS, ACADSB, ACAT1, ACAT2, ACBD3, ACBD4, ACCS, ACE, ACER2, ACER3, ACHE, ACO1,
ACO2, ACOT4, ACOT7, ACOT8, ACOX1, ACP1, ACP5, ACSL1, ACSL6, ACSM3, ACSS1, ACTN2, ACTR3B, ACTR3C, ACTR5, ACVR1B, ACVR1C, ACVR2A, ACVR2B, ACY1, ACY3, ACYP1, ADA, ADAM15, ADAM17,
ADAM22, ADAMTS7, ADAMTSL5, ADARB1, ADAT2, ADCK2, ADCK5, ADCY5, ADCY9, ADGRA2, ADH5, ADI1, ADIPOR2, ADISSP, ADK, ADNP, ADPRH, ADRB2, ADSL, ADSS1, AFAP1L1, AFDN, AFDN-DT, AFF2, AFG1L,
AFG2A, AFG3L2, AFMID, AGA, AGBL2, AGBL3, AGBL5, AGK, AGL, AGMAT, AGO3, AGPAT1, AGPAT2, AGPAT4, AGPAT5, AGRN, AGTPBP1, AHCTF1, AHI1, AHI1-DT, AHSA2P, AIDA, AIFM2, AIG1, AIM2,
AIMP2, AJUBA, AK2, AK7, AK9, AKAP5, AKAP7, AKAP9, AKR1A1, AKR1E2, AKR7A2, AKT1S1, ALDH1A2, ALDH1B1, ALDH3A2, ALDH4A1, ALDH6A1, ALDOA, ALDOC, ALG1, ALG10, ALG10B, ALG11, ALG14, ALG2,
ALG3, ALG6, ALG8, ALKBH1, ALKBH3, ALKBH4, ALKBH6, ALKBH8, ALS2, ALYREF, AMACR, AMDHD1, AMER1, AMIGO2, AMMECR1L, AMN1, AMOT, AMOTL2, AMZ2P1, ANAPC1, ANAPC11, ANAPC13, ANAPC2, ANKDD1A, ANKEF1,
ANKIB1, ANKLE2, ANKMY2, ANKRD13A, ANKRD13D, ANKRD17, ANKRD18DP, ANKRD20A11P, ANKRD20A5P, ANKRD26, ANKRD27, ANKRD28, ANKRD29, ANKRD31, ANKRD35, ANKRD36, ANKRD36B, ANKRD40, ANKRD42, ANKRD46, ANKRD49, ANKRD50, ANKRD6, ANKRD63, ANKS1A,
ANKS3, ANKS6, ANKZF1, ANO10, ANO6, ANPEP, ANTXR1, ANXA2, ANXA2R, ANXA4, ANXA5, ANXA7, AOPEP, AOX1, AP1AR, AP1B1, AP1S2, AP1S3, AP2A1, AP3B1, AP3B2, AP3M1, AP4B1, AP4E1, AP5M1,
AP5Z1, APAF1, APBA1, APBB3, APEX1, APEX2, APH1B, APIP, APLN, APLP2, APOBEC3B, APOBEC3F, APOM, APOO, APOOL, APTX, AQP11, ARAP1, ARC, AREL1, ARF4, ARFGAP1, ARFGEF1, ARFGEF2, ARFGEF3,
ARFIP1, ARFIP2, ARFRP1, ARG2, ARHGAP1, ARHGAP11A, ARHGAP12, ARHGAP21, ARHGAP22, ARHGAP23, ARHGAP26, ARHGAP33, ARHGAP45, ARHGAP5, ARHGEF10, ARHGEF12, ARHGEF16, ARHGEF18, ARHGEF37, ARHGEF39, ARHGEF5, ARID4A, ARIH2, ARK2C, ARL1,
ARL11, ARL14EP, ARL15, ARL16, ARL2, ARL2-SNX15, ARL2BP, ARL3, ARL4A, ARL4D, ARL5A, ARL6, ARMC10, ARMC2, ARMC5, ARMC6, ARMC7, ARMC8, ARMC9, ARMH1, ARMH4, ARPC1A, ARPC4, ARPC4-TTLL3, ARRB1,
ARRDC4, ARSD, ARSJ, ARSK, ART5, ARVCF, ASAH2B, ASAP3, ASB1, ASB13, ASB16-AS1, ASB3, ASB8, ASCC1, ASCC3, ASF1A, ASF1B, ASH1L, ASH2L, ASIC1, ASPH, ASPHD1, ASPHD2, ASXL2, ATAD2,
ATAD3A, ATE1, ATF4, ATF6, ATG14, ATG2B, ATG3, ATG4A, ATG4B, ATG4C, ATG4D, ATG9A, ATIC, ATOSA, ATOSB, ATOX1, ATP10D, ATP11A, ATP12A, ATP1A1-AS1, ATP1B2, ATP1B3, ATP23, ATP5F1A, ATP5F1C,
ATP5MC1, ATP5ME, ATP5MK, ATP5PB, ATP5PD, ATP5PF, ATP6AP1, ATP6AP2, ATP6V1C1, ATP6V1D, ATP6V1F, ATP6V1H, ATP8A1, ATP8B2, ATP8B3, ATP9B, ATPAF2, ATR, ATRIP, ATRN, ATRNL1, ATRX, ATXN1, ATXN1L, ATXN7L2,
AUNIP, AURKA, AURKAIP1, AURKB, AUTS2, AVEN, AVPI1, AXDND1, AZIN1, B3GALNT2, B3GAT3, B3GNT3, B3GNT4, B4GALNT1, B4GALNT3, B4GALT2, B9D1, B9D2, BABAM1, BABAM2, BACE1, BACE2, BAD, BAG1, BAG4,
BAG5, BAHCC1, BAIAP2, BAIAP2L1, BANF1, BATF3, BBIP1, BBLN, BBOF1, BBS1, BBS10, BBS12, BBS2, BBS4, BBS5, BBS9, BCAN, BCAS2, BCAS3, BCAS4, BCCIP, BCDIN3D, BCKDHA, BCKDHB, BCKDK,
BCL2L11, BCL2L12, BCL3, BCL7A, BCS1L, BDNF-AS, BEND5, BET1L, BEX3, BHLHE40, BICD1, BICDL1, BIN3, BIRC2, BIRC5, BLCAP, BLM, BLMH, BLOC1S2, BLOC1S5, BLOC1S5-TXNDC5, BLTP3A, BLTP3B, BLVRA, BLVRB,
BLZF1, BMI1, BMP1, BMP2K, BMP4, BMP6, BMPR1A, BMS1P4, BNIP1, BNIP3, BOD1L1, BOLA1, BOLA3, BOLA3-DT, BOP1, BORA, BORCS7, BORCS7-ASMT, BPGM, BPHL, BPNT1, BRCA1, BRCA2, BRCC3, BRD3OS,
BRD8, BRD9, BRF1, BRI3, BRIX1, BRK1, BRME1, BRMS1L, BROX, BRPF3, BRWD1, BSCL2, BSDC1, BSN, BSN-DT, BST1, BTAF1, BTBD10, BTBD6, BTBD7, BTBD8, BTBD9, BTD, BUB1, BUD13,
BUD23, BYSL, BZW2, C11orf24, C11ORF48, C11orf58, C11orf65, C11orf91, C11orf96, C12orf42, C12orf43, C12orf56, C12orf60, C14orf93, C15orf40, C15orf62, C16orf46, C16orf86, C16orf95, C17orf100, C19orf44, C19orf47, C19orf73, C1GALT1, C1GALT1C1,
C1orf115, C1orf122, C1orf159, C1orf174, C1orf21, C1orf220, C1orf50, C1orf53, C1orf56, C1orf74, C1QTNF1, C1R, C1RL-AS1, C21orf58, C2CD3, C2CD4C, C2orf68, C2orf76, C3AR1, C3orf52, C3orf62, C3orf80, C4orf36, C4orf46, C5orf15,
C5orf34, C5orf63, C6orf52, C6orf62, C7orf25, C7orf57, C8orf33, C8orf82, C9orf43, CA13, CA2, CABIN1, CABLES2, CABP1, CABYR, CACFD1, CACHD1, CACNA1C, CACNB4, CACTIN, CADPS2, CALR3, CALU, CAMK1, CAMK2G,
CAMK2N1, CAMK2N2, CAMKK1, CAMKMT, CAMKV, CAMLG, CAMSAP1, CAMTA2, CAND2, CAPN10, CAPN15, CAPN5, CAPRIN2, CAPS2, CARF, CARINH, CARMIL2, CARMIL3, CASC3, CASD1, CASP8AP2, CASTOR1, CASTOR3P, CAT, CAVIN3,
CBARP, CBR4, CBX7, CBX8, CBY1, CC2D1A, CC2D2A, CC2D2B, CCDC102B, CCDC110, CCDC121, CCDC122, CCDC124, CCDC13, CCDC134, CCDC136, CCDC137, CCDC138, CCDC14, CCDC144BP, CCDC15, CCDC150, CCDC159, CCDC163, CCDC169,
CCDC169-SOHLH2, CCDC170, CCDC171, CCDC174, CCDC175, CCDC180, CCDC181, CCDC184, CCDC191, CCDC24, CCDC28A, CCDC34, CCDC39, CCDC40, CCDC47, CCDC51, CCDC57, CCDC6, CCDC62, CCDC63, CCDC66, CCDC74A, CCDC74B, CCDC82, CCDC83,
CCDC85B, CCDC85C, CCDC87, CCDC88A, CCDC92, CCDC93, CCKBR, CCL20, CCNA2, CCNB1, CCNB1IP1, CCNE2, CCNF, CCNG1, CCNL2, CCNO, CCNQ, CCNT2, CCNYL1, CCRL2, CCS, CCSAP, CCT2, CCT3, CCT6A,
CCT6A2P, CCT6B, CCT7, CCZ1, CCZ1B, CD109, CD274, CD2BP2, CD302, CD320, CD37, CD3D, CD99L2, CD99P1, CDAN1, CDC123, CDC14B, CDC20, CDC20B, CDC23, CDC25A, CDC26, CDC27, CDC37L1, CDC40,
CDC42BPA, CDC42BPG, CDC42EP2, CDC50A, CDC5L, CDC6, CDC7, CDCA5, CDH23, CDH24, CDHR1, CDIN1, CDK11A, CDK11B, CDK18, CDK19, CDK2, CDK2AP1, CDK5RAP1, CDK5RAP2, CDK5RAP3, CDK8, CDKAL1, CDKL2, CDKL5,
CDKN2A, CDKN2AIP, CDKN2B, CDKN2B-AS1, CDPF1, CDYL2, CEACAM1, CEACAM21, CEBPA, CEBPG, CELF6, CENATAC, CENPA, CENPBD1P, CENPH, CENPK, CENPL, CENPM, CENPO, CENPP, CENPQ, CENPU, CENPW, CEP104, CEP112,
CEP126, CEP131, CEP152, CEP162, CEP19, CEP20, CEP250, CEP290, CEP350, CEP41, CEP44, CEP55, CEP57, CEP63, CEP70, CEP72, CEP76, CEP83, CEP89, CEPT1, CERCAM, CERS5, CES2, CETN3, CFAP119,
CFAP206, CFAP210, CFAP251, CFAP263, CFAP276, CFAP298, CFAP299, CFAP418, CFAP43, CFAP44, CFAP57, CFAP58, CFAP61, CFAP68, CFAP69, CFAP70, CFAP91, CFAP92, CFAP97, CFDP1, CFL2, CGN, CGRRF1, CH25H, CHAC1,
CHAC2, CHAF1B, CHAMP1, CHCHD1, CHCHD2, CHCHD4, CHCHD5, CHCHD6, CHCHD7, CHD6, CHD8, CHD9, CHDH, CHEK2, CHERP, CHFR, CHGB, CHIC1, CHKA, CHKB, CHKB-CPT1B, CHLSN, CHM, CHMP1A, CHMP1B,
CHN1, CHPT1, CHRNA5, CHRNA6, CHST3, CHTF8, CIAO2B, CIAPIN1, CIB2, CIBAR1, CIBAR1-DT, CIDEB, CIDECP1, CIMAP3, CIMIP5, CIMIP6, CINP, CIP2A, CIPC, CIRBP-AS1, CISD2, CIT, CKAP2L, CKAP4, CKAP5,
CKLF, CKLF-CMTM1, CKS2, CLASP1, CLASP2, CLASRP, CLCN6, CLCN7, CLDN1, CLDN12, CLDN23, CLHC1, CLIC4, CLIP2, CLN8, CLNS1A, CLP1, CLPB, CLPTM1L, CLSPN, CLSTN3, CLTCL1, CLYBL, CMAHP, CMAS,
CMBL, CMC1, CMC4, CMPK1, CMPK2, CMSS1, CMTM2, CMTM4, CMTM8, CMTR2, CNDP2, CNEP1R1, CNIH1, CNIH3, CNKSR3, CNNM2, CNOT10, CNOT3, CNOT4, CNOT6, CNOT6L, CNOT7, CNOT9, CNP, CNPY4,
CNTROB, COA1, COA4, COCH, COG1, COG2, COG3, COG4, COG8, COL18A1, COL25A1, COL27A1, COL2A1, COL5A1, COMMD1, COMMD10, COMMD2, COMMD3, COMMD3-BMI1, COMMD4, COMMD6, COMMD8, COMMD9, COMT, COPB2,
COPE, COPG1, COPRS, COPS2, COPS4, COPS7A, COPS9, COPZ1, COQ3, COQ4, COQ6, COQ7, COQ8A, COQ8B, COQ9, CORO1C, COX10, COX11, COX14, COX15, COX17, COX20, COX4I1, COX5B, COX6A1,
COX7A2, COXFA4, COXFA4L3, CPAP, CPE, CPEB1, CPEB3, CPED1, CPLANE1, CPLANE2, CPNE2, CPNE8, CPNE9, CPPED1, CPQ, CPSF2, CPSF3, CPSF4, CPSF7, CPT1C, CR1L, CRABP2, CRACR2B, CRADD, CRAT,
CRCP, CREB3L4, CREBBP, CREG1, CRELD1, CRIP2, CRIP3, CRIPT, CRPPA, CRTC1, CRYL1, CRYZ, CSKMT, CSRP1, CSRP2, CSTB, CSTF1, CSTF2, CSTPP1, CTC1, CTDSPL2, CTH, CTHRC1, CTNNA1, CTNS,
CTR9, CTSF, CTSH, CTSL, CTSO, CTTN, CTU1, CUEDC2, CUL4A, CUL9, CUTC, CUX1, CWC15, CWC22, CWC27, CWF19L2, CXADR, CXCL16, CXCR1, CXorf58, CYB561, CYB561A3, CYB561D2, CYB5A, CYB5D2,
CYB5R3, CYB5R4, CYB5R5, CYC1, CYCS, CYFIP1, CYP2J2, CYP2U1, CYP39A1, CYP4F22, CYP4V2, CYP51A1, CYP7B1, CYRIB, CYSLTR1, CYSTM1, CYTH2, DAB2, DACT1, DACT3, DAGLB, DANCR, DAP, DAPK2, DARS2,
DBF4, DBI, DBT, DCAF1, DCAF10, DCAF17, DCAF4, DCAF6, DCAKD, DCBLD1, DCBLD2, DCDC1, DCHS1, DCLRE1A, DCP1A, DCPH1, DCPS, DCTD, DCTN4, DCTN5, DCTN6, DCTPP1, DCUN1D1, DCUN1D2, DCUN1D3,
DCXR, DDB1, DDOST, DDTL, DDX10, DDX11, DDX11L2, DDX12P, DDX18, DDX19A, DDX23, DDX31, DDX41, DDX42, DDX49, DDX50, DDX51, DDX54, DDX55, DDX59, DDX60, DDX60L, DEAF1, DEDD, DELE1,
DEMA1, DENND11, DENND1A, DENND2B, DENND2C, DENND2D, DENND6B, DENR, DEPDC1, DEPDC1B, DEPDC7, DERA, DERL2, DERL3, DET1, DFFB, DGAT2, DGCR5, DGCR6, DGCR6L, DGKA, DGKZ, DGUOK, DHCR24, DHDDS,
DHDH, DHFR2, DHODH, DHPS, DHRS1, DHRS12, DHRS3, DHRS4, DHRS4L1, DHRS4L2, DHRS7B, DHX29, DHX30, DHX35, DHX38, DHX57, DIAPH3, DICER1, DIDO1, DIP2A, DIPK1A, DIS3L2, DISP1, DISP2, DISP3,
DIXDC1, DKC1, DLAT, DLG4, DLG5, DLGAP5, DLST, DLX1, DLX2, DLX4, DLX6, DMAC2, DMAC2L, DMAP1, DMC1, DMXL1, DMXL2, DNAAF10, DNAAF11, DNAAF19, DNAAF4-CCPG1, DNAAF8, DNAAF9, DNAH10, DNAH6,
DNAH7, DNAI2, DNAI7, DNAJB11, DNAJB5, DNAJB9, DNAJC10, DNAJC11, DNAJC15, DNAJC17, DNAJC18, DNAJC19, DNAJC21, DNAJC22, DNAJC24, DNAJC25, DNAJC25-GNG10, DNAJC27, DNAJC27-AS1, DNAJC28, DNAJC3, DNAJC30, DNAL1, DNASE1L1, DNER,
DNM1, DNM1P46, DNM3, DNMBP, DNMT3B, DNPEP, DNTTIP2, DOC2A, DOCK3, DOCK4, DOCK6, DOCK7, DOCK8, DOK1, DOK4, DOLK, DOLPP1, DONSON, DORIP1, DPEP2, DPH2, DPH3, DPH5, DPH6, DPH7,
DPM1, DPM3, DPP8, DPP9, DPY19L2, DPY19L2P2, DPY19L2P4, DPY19L3, DPY19L4, DPY30, DPYSL2, DPYSL5, DRAM1, DRAP1, DRC11, DRC5, DRG2, DSCC1, DSEL, DSN1, DSTYK, DTD2, DTNB, DTNBP1, DTWD1,
DTWD2, DTX2, DTX3, DTX3L, DTX4, DTYMK, DUS3L, DUS4L, DUSP12, DUSP14, DUSP15, DUSP18, DUSP19, DUSP22, DUSP3, DUSP6, DUT, DVL3, DXO, DYM, DYNC1LI1, DYNC2H1, DYNC2I1, DYNC2I2, DYNC2LI1,
DYNLRB2, DYNLT2, DYNLT2B, DYRK3, DZANK1, DZIP1L, E2F1, E2F5, E2F6, E2F8, EAF2, EARS2, EBAG9, EBF1, EBF3, EBPL, ECD, ECHDC3, ECHS1, ECI1, ECI2, ECRG4, EDC3, EDEM2, EDEM3,
EDF1, EDN1, EEF1AKMT1, EEF1AKMT2, EEF1AKMT3, EEF1B2, EEF1DP3, EEF1E1, EEF1E1-BLOC1S5, EEF1G, EEPD1, EFCAB10, EFCAB12, EFCAB13, EFCAB7, EFHC1, EFHD1, EFL1, EFNA1, EFNA4, EFNB1, EFR3B, EFTUD2, EGR1, EGR4,
EHD3, EHHADH, EHMT1, EID1, EID2, EIF1AD, EIF1AY, EIF2AK3, EIF2AK4, EIF2B1, EIF2B2, EIF2B5, EIF2D, EIF2S1, EIF3B, EIF3D, EIF3E, EIF3F, EIF3J, EIF4E2, EIF4EBP1, EIF4EBP3, EIF4H, EIF5A2, EIF6,
ELAC2, ELAPOR1, ELAPOR2, ELAVL2, ELFN2, ELL3, ELMO2, ELMOD1, ELMOD3, ELOF1, ELOVL4, ELOVL7, ELP1, ELP2, ELP3, ELP4, EMC1, EMC10, EMC2, EMC3, EMC4, EMC6, EMC7, EMC8, EMILIN2,
EML2, EML5, EMSY, EMX1, ENAH, ENDOD1, ENDOG, ENDOV, ENGASE, ENHO, ENKD1, ENO4, ENOX2, ENPP1, ENPP4, ENTPD2, ENTPD5, ENTPD6, ENTPD7, ENTR1, ENY2, EOGT, EOLA1, EOMES, EP400P1,
EPB41L4A, EPB41L5, EPC1, EPC2, EPHA1, EPHA4, EPHA7, EPHB3, EPHX1, EPHX2, EPHX4, EPM2A, EPN1, EPOP, EPRS1, EPS15L1, EPS8, ERAL1, ERBB2, ERBB3, ERBIN, ERC1, ERCC1, ERCC2, ERCC3,
ERCC6, ERCC6L, ERCC6L2, ERCC6L2-AS1, ERG28, ERI2, ERICH5, ERICH6, ERLEC1, ERLIN1, ERMAP, ERMARD, ERP29, ERP44, ERRFI1, ERV3-1, ERVFRD-1, ESAM, ESCO2, ESD, ESF1, ESR2, ESS2, ETAA1, ETF1,
ETFA, ETFDH, ETNK2, ETV3, ETV4, ETV5, EVA1B, EVA1C, EVC, EVI5L, EXD2, EXD3, EXO1, EXO5, EXOC1, EXOC3, EXOC3-AS1, EXOC4, EXOC5, EXOC7, EXOSC1, EXOSC10, EXOSC2, EXOSC4, EXOSC7,
EXOSC9, EXTL3, EYA3, F11R, F2R, F2RL1, FA2H, FAABTP, FAAH, FAAP100, FADS3, FAF2, FAH, FAHD1, FAHD2A, FAHD2B, FAIM, FAIM2, FAM111B, FAM114A1, FAM120A, FAM120B, FAM124A, FAM131A, FAM131B,
FAM13B, FAM149B1, FAM151B, FAM153CP, FAM156A, FAM161A, FAM167A, FAM168A, FAM168B, FAM169A, FAM171B, FAM174A, FAM174B, FAM193B, FAM201A, FAM204A, FAM20B, FAM218A, FAM219B, FAM222A, FAM222B, FAM229B, FAM241B, FAM24B, FAM24B-CUZD1,
FAM3A, FAM47E, FAM53A, FAM66B, FAM66C, FAM86B1, FAM86C1P, FAM86DP, FAM86EP, FAM89A, FANCA, FANCB, FANCD2, FANCE, FANCF, FANCI, FAR1, FARS2, FARSB, FAS-AS1, FASTKD2, FASTKD3, FASTKD4, FBF1, FBH1,
FBLN5, FBLN7, FBN1, FBXL13, FBXL18, FBXL19-AS1, FBXL20, FBXL6, FBXO10, FBXO15, FBXO16, FBXO2, FBXO25, FBXO30, FBXO38, FBXO4, FBXO45, FBXO46, FBXO47, FBXO8, FBXW2, FBXW4, FBXW9, FCER1G, FCF1,
FCHO2, FCHSD1, FCHSD2, FCSK, FDX2, FDXACB1, FDXR, FEM1A, FEN1, FERMT2, FERRY3, FEZ2, FGD1, FGF14-IT1, FGF22, FGGY, FHIP1A, FHIP1B, FHIP2B, FHIT, FIG4, FIGNL1, FIRRM, FKBP11, FKBP15,
FKBP5, FKBP9, FKRP, FKTN, FLAD1, FLCN, FLJ21408, FLJ30679, FLJ36777, FLNC, FLT3, FLT4, FLVCR1, FLVCR1-DT, FLYWCH2, FMC1, FMNL2, FMO4, FMO5, FN1, FN3K, FNBP1L, FNIP1, FNIP2, FNTA,
FNTB, FOS, FOSL1, FOSL2, FOXD3, FOXJ1, FOXL2, FOXL2NB, FOXM1, FOXO3, FOXP2, FOXRED1, FOXRED2, FPGS, FPGT, FPGT-TNNI3K, FRA10AC1, FREM3, FRMD6-AS1, FRMPD1, FRY, FSAF1, FSD1L, FTCDNL1, FTSJ3,
FUBP3, FUNDC1, FXR2, FZD1, FZD4, FZD5, FZD6, FZD9, G0S2, GAA, GAB1, GAB2, GAB3, GABARAP, GAD1, GADD45G, GALE, GALK2, GALNS, GALNT10, GALNT11, GALNT12, GALNT2, GALNT3, GALNT4,
GALNT6, GAN, GANC, GAPDH, GAPVD1, GAR1, GAREM1, GAREM2, GARIN5A, GARRE1, GAS1, GAS2L1, GAS2L3, GATAD1, GATB, GATC, GATD1, GATD3, GATM, GBE1, GBP1P1, GCA, GCC2, GCDH, GCLM,
GCOM1, GCSH, GDAP1, GDAP2, GDF7, GEM, GEMIN2, GEMIN4, GEMIN6, GEMIN8, GET3, GFER, GFM1, GFOD1, GFOD2, GFOD3P, GFRA3, GFUS, GGA1, GGACT, GGCT, GGCX, GGH, GGN, GID4,
GIN1, GINM1, GINS1, GINS3, GINS4, GIPC1, GIPC2, GJA3, GJB2, GJB6, GJC3, GKAP1, GLB1L, GLB1L2, GLB1L3, GLDC, GLE1, GLI1, GLI3, GLI4, GLIPR1L2, GLIPR2, GLMN, GLO1, GLOD4,
GLT8D1, GLTP, GLYCTK, GMDS, GMFB, GMPPB, GMPR, GMPR2, GNA12, GNAO1, GNAQ, GNAZ, GNG12, GNG4, GNG7, GNL2, GNL3L, GNMT, GNPAT, GNPDA1, GNPNAT1, GNPTG, GNS, GOLGA1, GOLGA2,
GOLGA3, GOLGA4, GOLGA7B, GOLGB1, GOLIM4, GOLM2, GOLPH3L, GOLT1B, GON7, GPALPP1, GPAM, GPAT3, GPAT4, GPATCH2, GPATCH3, GPATCH4, GPBP1L1, GPC1, GPC2, GPC5, GPER1, GPHRB, GPKOW, GPM6B, GPN3,
GPR153, GPR157, GPR161, GPR176, GPR18, GPR3, GPR63, GPR68, GPRC5A, GPRC5B, GPRIN1, GPS1, GPS2, GPSM2, GPT2, GRAMD1C, GREM2, GRHL1, GRHPR, GRIPAP1, GRK3, GRPEL1, GSAP, GSN, GSS,
GSTA4, GSTCD, GSTM1, GSTM2, GSTM4, GSTO2, GSTT1, GSTZ1, GTF2E1, GTF2E2, GTF2F1, GTF2F2, GTF2H1, GTF2H2C, GTF2H2C_2, GTF2H3, GTF2H5, GTF2IRD2, GTF3C1, GTF3C4, GTF3C5, GTPBP10, GTPBP2, GTPBP4, GTPBP8,
GTSE1, GTSE1-DT, GTSF1, GUCD1, GUF1, GUSBP1, GUSBP2, GUSBP4, GUSBP5, GYS1, GZMA, GZMM, H1-10, H1-10-AS1, H2AC11, H2AC14, H2AC15, H2AC20, H2BC11, H2BC14, H2BC15, H2BC18, H2BC21, H2BC26, H2BC5,
H2BC6, H4C15, H4C3, H4C8, H6PD, HAAO, HACD2, HACE1, HACL1, HADHA, HADHB, HAGH, HAP1, HAPLN3, HAR1B, HAS3, HASPIN, HAUS1, HAUS4, HAUS5, HAUS6, HBEGF, HBP1, HBS1L, HCCS,
HCFC2, HCG25, HDAC1, HDAC2, HDAC3, HDAC6, HDAC8, HDDC2, HDGFL2, HDHD2, HDHD5-AS1, HDX, HEATR1, HEATR5A, HEATR6, HEBP2, HECTD1, HECTD2, HECTD3, HECTD4, HECW2, HELLS, HELQ, HENMT1, HERC2P2,
HERC3, HERC6, HES1, HES2, HES4, HES6, HEXA, HEXA-AS1, HEYL, HFE, HGS, HHEX, HIBADH, HIGD1A, HIGD2A, HIGD2B, HIKESHI, HILPDA, HINT2, HINT3, HIP1, HIPK2, HIRA, HIVEP3, HJURP,
HLA-DQA1, HLA-L, HLCS, HLF, HLX, HMBOX1, HMG20A, HMG20B, HMGB3, HMGCL, HMGCR, HMGN2, HMMR, HMOX1, HMX3, HNRNPA1L2, HNRNPDL, HNRNPUL2, HNRNPUL2-BSCL2, HOMER1, HOMER3, HOMEZ, HOOK1, HOXA4, HOXD1,
HPCAL1, HPCAL4, HPDL, HPRT1, HPS3, HPS4, HPS5, HROB, HS2ST1, HS3ST1, HS3ST3A1, HSCB, HSD11B2, HSD17B10, HSD17B12, HSD17B7, HSD17B7P2, HSD52, HSF1, HSP90AA1, HSP90B1, HSPA13, HSPA14, HSPA4L, HSPA5,
HSPA6, HSPBAP1, HSPD1, HSPE1, HSPE1-MOB4, HTR2B, HTR6, HTR7, HTT, HTT-AS, HYCC2, HYI, HYKK, IAH1, IARS1, IBA57, ICA1L, ICAM1, ICAM3, ICE1, ICE2, ID1, IDE, IDH3A, IDH3B,
IDH3G, IDI1, IDNK, IFI27L2, IFI30, IFI44L, IFIT1, IFNLR1, IFT172, IFT22, IFT25, IFT27, IFT38, IFT52, IFT56, IFT57, IFT70A, IFT70B, IFT74, IFT88, IFTAP, IGF1R, IGF2BP2, IGFBP6, IGSF3,
IGSF9, IGSF9B, IK, IKBIP, IKBKB, IKZF5, IL13RA1, IL17D, IL17RB, IL18BP, IL1RAP, IL3RA, ILDR2, ILF2, ILF3, ILK, IMMP1L, IMP4, IMPA1, IMPA2, IMPACT, IMPDH1, IMPDH2, INAFM1, INAVA,
INF2, ING2, ING3, ING5, INGX, INKA1, INKA2, INO80, INPP5B, INPP5K, INSM2, INTS10, INTS12, INTS14, INTS15, INTS2, INTS3, INTS4, IPMK, IPO13, IPPK, IQCB1, IQCC, IQCH, IQSEC1,
IQUB, IRAG1-AS1, IRAK1, IRAK1BP1, IRAK2, IREB2, IRF2, IRF2BP1, IRF6, IRF8, IRGQ, ISCA1, ISCA2, ISG15, ISL2, ISM2, IST1, ITFG1, ITGA2, ITGB1BP1, ITGB3BP, ITGB4, ITGB5, ITGB8, ITPKC,
ITPR2, ITPR3, ITPRIPL1, ITSN1, JAK2, JAM2, JDP2, JMJD6, JOSD2, JPH1, JPT2, JPX, JRKL, KANK1, KANK2, KANK3, KANSL1L, KAT5, KAT6B, KAT7, KAT8, KAZALD1, KBTBD11, KBTBD3, KBTBD4,
KBTBD6, KBTBD7, KCMF1, KCNA6, KCNAB2, KCNC4, KCNH1, KCNJ10, KCNJ11, KCNJ2, KCNK13, KCNK15, KCNK6, KCNMB4, KCNQ1OT1, KCNQ5, KCNS3, KCTD10, KCTD11, KCTD17, KCTD18, KCTD2, KCTD20, KCTD21, KCTD9,
KDELR3, KDF1, KDM1B, KDM4D, KDM5B, KDM5D, KDM7A, KDSR, KGD4, KHDC1, KHDC4, KHK, KIAA0319, KIAA0319L, KIAA0825, KIAA0930, KIAA1328, KIAA1549, KIAA1586, KIAA1958, KICS2, KIF14, KIF17, KIF18B, KIF19,
KIF1B, KIF20A, KIF20B, KIF21A, KIF24, KIF26B, KIF27, KIF3B, KIF4A, KIF6, KIF9, KIFAP3, KIFBP, KIFC2, KIN, KIRREL2, KIZ, KLC1, KLC4, KLF11, KLF14, KLF15, KLF16, KLHDC10, KLHDC3,
KLHDC4, KLHDC8B, KLHDC9, KLHL12, KLHL18, KLHL23, KLHL26, KLHL27, KLHL32, KLHL34, KLHL35, KLHL36, KLHL42, KLHL8, KLRG1, KMO, KMT2E, KMT5A, KMT5C, KNOP1, KPNA2, KPNA3, KPTN, KRABD3, KRABD4,
KRAS, KREMEN2, KRIT1, KRT18, KRTAP16-1, KYAT1, L2HGDH, L3HYPDH, L3MBTL4, LACTB, LACTB2, LAMC1, LAMP1, LAMTOR5, LANCL1, LAP3, LARP1B, LARP7, LARS1, LARS2, LAS1L, LAT2, LATS2, LBX1, LCA5,
LCLAT1, LCMT1, LDAF1, LDAH, LDOC1, LENG1, LENG9, LEO1, LEPROT, LETM1, LGALS8-AS1, LGALSL, LHPP, LHX4, LIAS, LIAT1, LIF, LIG1, LIG4, LIMA1, LIMD2, LIMS1, LIN52, LIN7B, LIN7C,
LINC00092, LINC00115, LINC00240, LINC00265, LINC00336, LINC00339, LINC00467, LINC00471, LINC00526, LINC00574, LINC00652, LINC01465, LINC02693, LINC02875, LINC02913, LIPT1, LIPT2, LLPH, LMAN1, LMAN2L, LMBR1, LMBRD2, LMF1, LNP1, LNPEP,
LNPK, LOC100128164, LOC100128398, LOC100129518, LOC100130093, LOC100130298, LOC100130451, LOC100130950, LOC100130987, LOC100131347, LOC100131691, LOC100132352, LOC100132356, LOC100132891, LOC100133091, LOC100133315, LOC100134868, LOC100240735, LOC100270746, LOC100270804, LOC100272217, LOC100287015, LOC100287944, LOC100288181, LOC100288842,
LOC100288974, LOC100289361, LOC100289495, LOC100289511, LOC100294362, LOC100379224, LOC100499484, LOC100505666, LOC100505715, LOC100506023, LOC100506083, LOC100506207, LOC100506368, LOC100506990, LOC100507053, LOC100507250, LOC100507462, LOC100507501, LOC100507564, LOC148413, LOC148709, LOC150776, LOC154761, LOC155060, LOC202181,
LOC220729, LOC257396, LOC283194, LOC283335, LOC283683, LOC283856, LOC283922, LOC284023, LOC284648, LOC284798, LOC285074, LOC285626, LOC286059, LOC339529, LOC339803, LOC344967, LOC375196, LOC389705, LOC389765, LOC391322, LOC399815, LOC401052, LOC439994, LOC440461, LOC440600,
LOC441242, LOC554206, LOC642852, LOC643387, LOC643542, LOC643770, LOC644554, LOC644656, LOC645513, LOC646762, LOC652276, LOC654342, LOC728024, LOC728323, LOC728392, LOC728613, LOC728730, LOC728743, LOC728752, LOC730101, LOC81691, LONP1, LPCAT3, LPGAT1, LPP-AS2,
LRAT, LRFN2, LRG1, LRGUK, LRIF1, LRIG2, LRP5, LRPAP1, LRPPRC, LRR1, LRRC1, LRRC2, LRRC23, LRRC28, LRRC3, LRRC34, LRRC40, LRRC41, LRRC46, LRRC47, LRRC49, LRRC56, LRRC58, LRRC75A, LRRC75B,
LRRC8A, LRRCC1, LRRFIP2, LRRIQ3, LRRK1, LRTOMT, LRWD1, LSM1, LSM14B, LSM3, LSM4, LSM7, LSR, LSS, LTAP1, LTBP1, LTV1, LURAP1, LY6S-AS1, LYAR, LYPLA2, LYRM1, LYRM2, LYRM4, LYSET,
LYSMD1, LYSMD2, LYSMD4, LYST, LZTFL1, LZTR1, M6PR, MACF1, MACROD1, MAD2L1, MAD2L1BP, MAF1, MAGEF1, MAGI1, MAGI3, MAGOH, MAGOHB, MAK, MAK16, MAN1C1, MAN2C1, MANBAL, MANEA, MANEAL, MANF,
MANSC1, MAP1LC3B2, MAP2, MAP2K5, MAP3K10, MAP3K13, MAP3K20, MAP3K21, MAP3K3, MAP3K8, MAP3K9, MAP4K1, MAP4K3, MAP6, MAP6D1, MAP7, MAP9, MAPK3, MAPK8IP1, MAPK9, MAPKAP1, MAPRE3, MAPT, MARCHF3, MARCHF5,
MARCHF6, MARK1, MARVELD2, MAST2, MAST4, MASTL, MATCAP1, MATCAP2, MATK, MATN3, MAU2, MAVS, MBD3, MBD5, MBNL3, MBOAT1, MBOAT2, MBTPS1, MBTPS2, MC1R, MCCC2, MCEE, MCF2L, MCF2L2, MCM3,
MCM3AP-AS1, MCM4, MCM5, MCMBP, MCMDC2, MCOLN1, MCOLN2, MCPH1, MCRS1, MCTP1, MCTS1, MCTS2, MDH1, MDH1B, MDH2, MDM2, MDS2, ME2, MEA1, MECOM, MED11, MED13L, MED14, MED18, MED19,
MED20, MED26, MED28, MED29, MED30, MED6, MED8, MED9, MEGF6, MELK, MERTK, MEST, METAP1, METAP1D, METRN, METTL13, METTL21A, METTL23, METTL25, METTL27, METTL2A, METTL2B, METTL3, METTL4, MEX3B,
MFAP3L, MFN1, MFSD1, MFSD11, MFSD2A, MGAT2, MGC16275, MGMT, MGST3, MIA3, MIB1, MIB2, MICAL3, MICOS10, MICOS10-NBL1, MICU1, MICU3, MIEF1, MIEN1, MIF4GD, MIMS1, MINDY1, MINDY4, MIR1204, MIR1292,
MIR132, MIR1469, MIR1470, MIR152, MIR17HG, MIR2110, MIR2277, MIR23AHG, MIR24-2, MIR3178, MIR3184, MIR31HG, MIR320A, MIR34B, MIR3613, MIR3652, MIR3655, MIR3656, MIR3665, MIR3936HG, MIR3941, MIR423, MIR4449, MIR4466, MIR4470,
MIR4482, MIR4520-2, MIR4645, MIR4651, MIR4665, MIR4707, MIR4710, MIR4729, MIR4738, MIR4754, MIR4757, MIR4767, MIR4787, MIR550B1, MIR564, MIR574, MIR596, MIR611, MIR636, MIR639, MIR718, MIR760, MIR9-2, MIR933, MIRLET7I,
MIS18A, MISO1, MITD1, MIX23, MIXL1, MKI67, MKKS, MKNK1, MKS1, MLF1, MLF2, MLH3, MLNR, MLX, MLYCD, MMAA, MMAB, MMACHC, MMGT1, MMP23B, MMP28, MMRN1, MMUT, MN1, MND1,
MNT, MOAP1, MOB1B, MOCOS, MOCS1, MOCS2, MOCS3, MON2, MORN1, MORN2, MOSMO, MOSPD1, MOV10, MPC1, MPC2, MPHOSPH10, MPI, MPLKIP, MPND, MPP1, MPP3, MPPE1, MPRIP, MPST, MPV17

Gene list: H3K4me3_CD4+ CD25+ CD127- Treg Primary Cells
